Relations of Homo sapiens ASPN in MSigDB transcription factor motif sets, through Pathway Commons

ASPN has its expression controlled by FOXA1; NF1; POU1F1; STAT6; ZEB1.